# Renal carcinoma

Organism: Homo sapiens
Source: Enrichr library DisGeNET
Set type: genes associated with a disease
Resource: https://www.disgenet.org

Genes (499):
ABCB1, ABCC2, ABCG2, ACE, ACKR3, ADAM10, ADAM17, ADAM2, ADAM9, AGER, AHR, AKT1, AKT1S1, ALDH9A1, AMACR, AMER1, ANXA2, ANXA5, APAF1, APH1A, ARC, ARHGAP24, ARID1A, ARSF, ATAT1,
B2M, BAP1, BBS2, BCL2, BCL2L11, BCL2L12, BHD, BIRC5, BLCAP, BNIP3, BRAF, BTG2, BTG3, C1orf52, C3, CA9, CABIN1, CACYBP, CALM1, CALM2, CALM3, CAMKMT, CASP1, CASP3, CASP5,
CAV1, CBLL2, CCN2, CCND1, CCNG2, CCR4, CD24, CD274, CD40, CD44, CD74, CDCP1, CDH1, CDH11, CDH6, CDK2, CDK4, CDKN1A, CDKN1B, CDKN2A, CEBPD, CFLAR, CHL1, CHMP2B, CHPT1,
CIB1, CIBAR1, CLOCK, CLTC, COL1A1, COMT, COPS5, COPS8, CRHBP, CRISP2, CRTC1, CRYZ, CSF2, CTAG1A, CTAG1B, CTNNB1, CTSK, CUL1, CUL2, CUX1, CXCL12, CXCL16, CXCR3, CXCR4, CYP11B1,
CYP11B2, CYP17A1, CYP1A1, CYP1B1, DAG1, DAPK1, DCTN6, DDR1, DDT, DDX53, DEFB1, DERL3, DHDDS, DIO1, DKK1, DKK2, DKK3, DLD, DLL4, DMRT1, EDN1, EGF, EGFR, EGLN3, EGR1,
EN2, ENG, EPAS1, EPB41L5, EPHA8, EPHB2, EPO, EPOR, ERBB2, ERVE-4, ERVK-20, ERVW-1, ESM1, EZH2, F2R, FABP7, FASN, FBXW7, FECH, FGFR4, FH, FHIT, FLCN, FLT1, FN1,
FOLH1, FOSL1, FOXO3, FRZB, FSD1, FSD1L, FZD5, FZD8, GATA3, GDE1, GIPC1, GJB1, GLB1, GLO1, GPC3, GPNMB, GPX3, GRHL2, GRN, GRP, GSTM1, GSTP1, GSTT1, HAGH, HAVCR1,
HGF, HIF1A, HIVEP3, HLA-C, HLA-G, HMOX1, HNF1B, HNF4A, HOTAIR, HOXC@, HRC, HSF1, HSP90AA1, ICAM1, IDH1, IDO1, IFI27, IFN1@, IFNA1, IFNA13, IFNA17, IFNA2, IFNG, IGF1, IGF1R,
IGFBP3, IGFBP7, IKBKB, IL10, IL13, IL18, IL2, IL24, IL2RA, IL31RA, IL4, IL6, IRAIN, IRF1, ISG20, ISYNA1, ITPR1, JADE1, KANK1, KANK2, KDM5C, KDR, KITLG, KLF4, KLF8,
KLK3, KLLN, KRIT1, KRT19, L1CAM, LARP6, LATS1, LDHA, LEP, LEPR, LIF, LINC-ROR, LMNA, LRRC4, MAD2L1, MAK16, MALAT1, MAML1, MAP1LC3B, MAP1LC3C, MAP2K1, MAPK1, MAPK3, MAPK8, MARCKS,
MB, MC2R, MCAM, MCL1, MDM2, MELK, MET, MIR106A, MIR1260B, MIR141, MIR145, MIR148A, MIR155, MIR17, MIR17HG, MIR183, MIR200C, MIR205, MIR21, MIR210, MIR211, MIR214, MIR224, MIR23B, MIR27B,
MIR34A, MIR452, MIR490, MIR494, MIR646, MIR708, MIRLET7I, MITF, MLH1, MLRL, MME, MMP2, MMP9, MOS, MPG, MSH2, MSH3, MT-CYB, MTG1, MTOR, MUC1, MUL1, MXI1, MYC, MYCL,
MYLK, NDRG1, NF2, NFKB1, NLRP1, NME1, NMU, NOB1, NOS2, NPPA, NQO1, NR1I2, NR3C1, NR5A1, NTN1, NTRK1, NUP214, OCTN3, OGG1, OSGIN1, PAK1, PARP1, PAX2, PBRM1, PCLAF,
PCNA, PDCD4, PER2, PGC, PIK3CA, PIK3CB, PIK3CD, PIK3CG, PIK3R1, PIN1, PITX2, PKD1, PLA2R1, PLAU, PLIN2, PLK1, PML, PNO1, PPARA, PPARG, PPP1R11, PRCC, PRKCZ, PRKN, PRKX,
PRODH, PROM1, PRSS55, PSMD4, PSMD8, PSMD9, PTBP1, PTEN, PTH, PTHLH, PTPRU, PWAR1, PYCARD, PYCR1, QSOX1, RAB14, RAB40B, RACK1, RAF1, RALBP1, RAP1GAP, RARA, RBM14, RBM14-RBM4, RBM38,
RBMS3, RCC1, RCHY1, RECK, REG1A, RGS5, RHEB, RIT2, RNF139, ROCK1, RPS6KA6, RPSA, S100A11, S100A8, SARDH, SDHA, SDHB, SDHC, SDHD, SDS, SEMA3B, SERPINA13P, SETD2, SF3B3, SFPQ,
SFRP1, SFRP2, SFRP5, SGK1, SLC11A2, SLC12A3, SLC12A9, SLC16A3, SLC16A4, SLC22A3, SLC25A3, SLC25A5, SLC2A1, SLC3A2, SLC49A4, SLC52A2, SMAD4, SMARCA1, SNAI1, SOSTDC1, SPAG9, SPARC, SPHK1, SPINK1, SPOP,
SPZ1, SQSTM1, SRRM2, SRSF1, ST6GALNAC6, STAT3, STAT6, SULF2, SYVN1, TAT, TBC1D9, TCF4, TCHP, TEK, TEP1, TESC, TFE3, TFEB, TGFA, TGFB1, THBS1, THRB, TICAM2, TIMM8A, TIPARP,
TMED7, TMED7-TICAM2, TNF, TNFAIP8, TNFSF10, TNK2, TNS1, TP53, TP53INP1, TP73, TRBV20OR9-2, TRPC4, TRPM8, TSACC, TSC1, TSC2, TTBK2, TUBB, TYMS, UBA52, UCHL1, UGT2B7, UHRF1, UNC5B, UNC5C,
UNC5D, USH1C, VAMP8, VDR, VEGFA, VEGFB, VEGFC, VEGFD, VHL, VIM, VMP1, WIF1, WNT3A, WT1, XIAP, XK, XPO1, XRCC1, XRCC5, ZBTB7C, ZEB1, ZEB2, ZNF154, ZNRD2
